Relations of Homo sapiens ZNF266 in curated interaction databases, through Pathway Commons

ZNF266 interacts with CDC37 (IntAct/BioGRID) [PMID 21900206]; CEP70 (IntAct/BioGRID) [PMID 25416956, 32296183]; CYSRT1 (IntAct/BioGRID) [PMID 32296183]; KRT40 (IntAct/BioGRID) [PMID 25416956]; KRTAP10-3 (BioGRID) [PMID 25416956]; KRTAP10-7 (IntAct/BioGRID) [PMID 25416956]; KRTAP10-8 (IntAct/BioGRID) [PMID 32296183]; KRTAP5-9 (IntAct/BioGRID) [PMID 25416956]; MDFI (IntAct/BioGRID) [PMID 25416956, 32296183]; MID2 (IntAct/BioGRID) [PMID 32296183]; MTUS2 (IntAct/BioGRID) [PMID 31515488, 32296183]; RANGRF (IntAct/BioGRID) [PMID 28514442, 33961781]; SPRY2 (IntAct/BioGRID) [PMID 21900206]; TRIM41 (IntAct/BioGRID) [PMID 25416956].